# MHC class I deficiency

Organism: Caenorhabditis elegans
Source: Alliance of Genome Resources disease annotations
Evidence codes: IEA electronic annotation

A severe combined immunodeficiency that is characterized by recurrent bacterial, viral, and fungal infections, especially of the lung, and sterile necrotizing granulomas of the skin, develops_from deficiency or decreased surface expression of MHC Class I, has material basis in autosomal recessive inheritance of mutation affecting MHC Class I production or expression and frequently involves TAP1 and TAP2 subunits, and is typically asymptomatic in infancy.

Associated genes (2):
- haf-7 (HAlF transporter (PGP related)): implicated via orthology, IEA based on TAP1 (Hsa), TAP2 (Hsa)
- haf-8 (HAlF transporter (PGP related)): implicated via orthology, IEA based on TAP1 (Hsa), TAP2 (Hsa)

Identifier: DOID:0060009
Synonyms: Bare Lymphocyte Syndrome, Type 1; Bare Lymphocyte Syndrome, Type I; BLSI; BLS, Type I; HLA class I deficiency
Parent terms: is a severe combined immunodeficiency
